NFE2 (nuclear factor, erythroid 2)
Homo sapiens, ChEA3, GTEx co-expression library

Content: the 300 genes whose expression follows the factor's most closely across GTEx samples

Co-expressed genes (300):
FUT7, HCK, RASGRP4, NCF4, SIGLEC9, S1PR4, NLRP12, C19orf38, PEAK3, SPI1, ARL11, SIGLEC5, IGSF6, LILRA2, SELPLG, TIPE2, FRAT2, LILRB3, TNFRSF10C, OSCAR, RGS19, FPR1, FCGR1BP, C3orf86P, LILRA6,
CSF2RA, GPR141, DOK3, FCER1G, TREML2, RGL4, SLC12A9, NLRC4, DHRS13, SIRPB2, TYROBP, PELATON, CLEC4A, CKLF, CD300LF, FFAR2, RHOG, ARHGDIB, B9D2, GPSM3, RARA-AS1, SLC22A4, ZNF467, JAML, NCF2,
BIN2, CFP, C16orf54, HRH2, NCF4-AS1, PSTPIP1, GLT1D1, FCGR1A, ST20, MSRB1, BST1, VAV1, QTGAL, SHKBP1, TLR1, ARRB2, FRAT1, FCGR2A, CXCR1, WAS, TBXAS1, SIRPB1, LILRA5, CST7, NFAM1,
GRK6, MYO1F, PIK3CD-AS1, SIGLEC7, IFITM2, LRRC25, ALPL, CYTH4, FGR, IL17RA, FPR2, NCF1B, SIGLEC14, ICAM3, LINC00937, LILRA1, PTAFR, AGTRAP, GMFG, ZDHHC18, MXD3, APBB1IP, AP5B1, GP9, PLBD1,
H3-3A, PIK3CG, NAIP, PRAM1, ADGRE2, TLR8, PGS1, ALOX5AP, LST1, SNX20, PPM1M, CEACAM3, FGD3, ALOX5, CEACAM4, FLOT2, NCF1C, C5AR2, APOBR, LINC00528, C1orf162, LINC02285, SELL, CDA, NFE4,
GAPT, S100Z, PYGL, LY6G6F, MEFV, CEACAM21, PIRAT1, ITGAM, MCEMP1, XPO6, APOBEC3A, TLR5, HBB, TREML3P, CD300C, P2RY13, GMIP, AQP9, PTCRA, VSIR, CPPED1, HCG27, VIM-AS1, RIN3, CSF3R,
ABTB1, USB1, SECTM1, ADGRG3, MYD88, RPS6KA1, HK3, VSTM1, MILR1, SOWAHD, CLEC4E, IL18RAP, XKR8, PYCARD, PROK2, SENCR, IMPDH1, TNFSF13B, DYSF, MNDA, EVI2B, KCNE1, ADAM8, IL10RB, STXBP2,
CD33, TSEN34, HBA2, ZNF746, REM2, JAK3, ARHGAP9, CYBC1, FAM157A, NCF1, ADGRE1, NHSL2, PADI4, GPR84, CXCR2, CARD8-AS1, C3orf62, CLEC4D, DPEP2, PLXNC1, LINC01270, RIPOR2, MPP1, CYB5R4, LINC01506,
RGS18, AQP10, PF4, CIDEB, LAT2, RNF149, PILRA, KCNE3, TUBB1, COTL1, ARHGAP25, GCA, LPAR2, NME8, R3HDM4, IGFLR1, TMEM71, ITGB2, CCR2, ADGRE3, SUPT4H1, VASP, TLR9, CSF2RB, CCR1,
CD53, ANKRD55, NMI, TREML1, KCNH7, GFI1B, FERMT3, TLR6, RAC2, CR1, TPK1, BASP1-AS1, SLC12A5-AS1, HCLS1, AOAH, CCNJL, NPL, UBXN2B, TNFSF8, FAM151B, TALDO1, LILRB2, PPBP, TRIM21, RAB43,
CCNDBP1, SLC9A8, YIPF1, LINC01410, HPSE, CLEC12A, LITAF, GLIPR2, CORO1A, AOAH-IT1, PPP1R3D, GPR65, SMAP2, GPR132, BMX, GRAP2, LAPTM5, ARHGAP30, ITGAX, SLA, C5orf67, LCP1, ZNF230, FADD, FFAR3,
LINC00243, THEMIS2, CASP5, CYBA, ZNF319, FYB1, C3AR1, SEMA4A, MSL3, SPATA1, MAPK14, OSTF1, MMP25, MBOAT7, HAUS4, DOK1, B3GNT8, STX10, TLR2, NCR1, SLC31A2, RNASE2, TREM1, EFHD2, LY96
